Gene list: endosomal transport (GO:0016197)
Species: Caenorhabditis elegans
Database: WormEnrichr library GO Biological Process GeneRIF Predicted zscore
Set type: genes predicted for the term from their co-expression with genes already linked to it

Genes (200):
aakg-1, adm-2, aex-3, akap-1, B0198.3, B0511.12, B0546.3, bris-1, C01F1.6, C15H9.4, C56C10.11, camt-1, cest-26, chc-1, ckr-2, clk-2, clp-4, clr-1, cyld-1, daf-2, daf-4, daf-5, daf-8, dagl-2, dcaf-1,
dgk-4, dgk-5, dhhc-8, dip-2, dkf-2, dmsr-8, dyn-1, eat-6, eel-1, efr-3, egl-10, egl-27, egl-4, egl-8, epg-5, F09E5.10, F10G7.9, F23H11.2, F25F8.1, F28C1.3, F41H10.3, F46F11.1, F53C11.5, F53C3.5, fbxl-3,
fmil-1, fnip-2, frm-10, frpr-19, fzr-1, gap-3, gbb-1, gei-17, gex-3, gldi-2, gop-1, gpa-7, gpcp-1, grk-2, hda-4, hecd-1, hgap-2, hipr-1, hpo-11, hpo-27, hum-1, hum-2, ida-1, ikke-1, ints-2,
ipla-2, jip-1, jnk-1, K05F1.6, K10C3.4, kdin-1, klp-4, lat-1, let-711, let-765, lin-45, lin-59, lpd-3, lst-6, M01B12.4, M03C11.1, M04F3.5, magi-1, mask-1, mca-3, mgl-2, micu-3, mig-38, mig-39, mnk-1,
mpz-1, mrck-1, mrp-6, mtm-10, nca-2, nhl-2, nhr-6, nrx-1, nsf-1, nte-1, nxf-1, olrn-1, osm-1, pad-1, par-1, pde-2, pde-3, pezo-1, phka-1, phkb-1, pifk-1A, piki-1, pis-1, pitr-1, plc-1,
pld-1, plx-1, pmr-1, ppk-3, psme-4, ptc-1, ptp-3, qui-1, rabx-5, rbc-1, rbc-2, rbf-1, rde-1, ret-1, rin-1, rpi-2, rpm-1, rrf-2, rrf-3, rskn-1, sax-7, scpr-1, scrm-1, sec-16A.1, skn-1,
sma-9, smg-1, snx-13, ssl-1, T04C9.1, T09A5.4, T24B8.7, T28B11.1, tag-77, tbc-14, tbc-9, tftc-1, toe-4, tol-1, trk-1, trpp-9, ttc-17, tub-2, twk-2, unc-11, unc-116, unc-14, unc-16, unc-2, unc-26,
unc-34, unc-40, unc-53, unc-73, unc-79, vab-1, vps-11, vps-13D, vps-15, vps-50, wdfy-3, Y43F8C.3, Y50D7A.8, Y54G2A.26, Y55B1AR.2, Y59A8B.21, Y71G10AR.4, Y75B8A.13, zfp-1, ZK688.5, zoo-1, ztf-17, ztf-7, zyg-8, zyg-9
